Organism: Mus musculus (genes given as human orthologs)
Source: Harmonizome dataset MPO Gene-Phenotype Associations
Set type: phenotype
Association: gene-phenotype associations from phenotyping studies of knockout mice
Measurement: association by various assays depending on phenotype

Genes (194):
CACNB3, CYP11B1, ADIPOQ, TGFB1, PTGER2, PDC, NOX1, ELN, SMAD6, ARL6, F2RL1, VIM, HRAS, PCSK1, DRD2, FKBP1B, COL3A1, ADORA2A, CLEC1B, GUCY1B1, KCNK6, ZFP36, NOS1, THRA, ZRANB2,
EDN1, ACE2, IRS1, ADORA3, SLC6A18, MKKS, ADRA2A, IRS2, ASL, XBP1, DLL1, RGS5, OXT, RORA, ADRA1B, SLC4A7, NCALD, PTGIS, SMTN, EDNRB, VAV3, RAMP1, KCNMB1, DRD3, BMAL1,
KCNJ1, MPV17, DUSP1, RNLS, GNAS, KLF3, EGLN3, OXSR1, ARHGEF12, MYH11, ABCC9, WNK1, ADD2, SIRT3, CHGA, BRS3, POLDIP2, ADRA1A, CTSA, AGTR1, SLC4A5, SLC12A1, ESR2, TRIB3, BSND,
IDUA, GJA5, KCNN4, SLC2A8, IGF1, P2RX1, DRD5, LEPR, TIMP3, CALCB, FBLN5, CYBB, CD47, CACNA1B, NOS2, NPR1, SOX13, NOS3, NCF1, HSD11B2, TAL1, APLNR, KRAS, BACH1, CKMT2,
WNK3, CD44, ATP2A2, IRAG1, ADRB2, AVPR1A, DNM1L, WRN, PTGS1, NPR3, TLR5, DDAH1, ADH5, STK39, PTGER1, GLA, VAV2, CYP4A11, NEDD4L, NPAS2, PRKG1, AGTR2, SLC2A4, KCNMA1, RGS2,
AGT, GHR, NPPA, ADRA1D, HPRT1, PPM1L, EPHX2, TNFRSF1B, GUCY1A1, CTH, EIF2B5, MUS81, ACTA2, PPARG, PODXL, SPP1, FOLH1, TRPC6, SLC12A6, FSTL3, IL10, SLC12A3, GPSM1, SCNN1B, NR3C1,
ARSB, RAMP2, PPARA, FGF2, PNMT, CAV1, LRRK2, HCRT, GUCA2B, SLC12A2, PTGS2, WNK4, APEX1, P2RX4, AGXT2, GPER1, CYP19A1, TIMP1, GDNF, IER3, LEP, ACE, ABCB10, CKM, CORIN,
VDR, THBS1, CYP11B2, REN, KCNJ11, PCSK2, CDKN1C, ADM, GSE1, COMT, SLC9A3, AGTRAP, ALOX15, ADORA2B, CRHR2, IGHMBP2, DDC, POMC, F2R

Gene set: abnormal systemic arterial blood pressure
altered tension of the blood within the systemic arteries (Mammalian Phenotype Ontology, MP_0000230)
Link: http://www.informatics.jax.org/searches/Phat.cgi?id=MP:0000230
